Organism: Homo sapiens
Source: miEAA, GO Annotations indirect mature

microRNAs (31):
- hsa-miR-122-5p
- hsa-miR-1257
- hsa-miR-1277-5p
- hsa-miR-132-3p
- hsa-miR-148b-3p
- hsa-miR-190a-3p
- hsa-miR-223-5p
- hsa-miR-297
- hsa-miR-3065-5p
- hsa-miR-32-5p
- hsa-miR-320a-3p
- hsa-miR-335-5p
- hsa-miR-3529-3p
- hsa-miR-3924
- hsa-miR-4501
- hsa-miR-4517
- hsa-miR-493-5p
- hsa-miR-495-3p
- hsa-miR-5011-5p
- hsa-miR-511-3p
- hsa-miR-5579-5p
- hsa-miR-5580-3p
- hsa-miR-5583-3p
- hsa-miR-567
- hsa-miR-5688
- hsa-miR-6867-5p
- hsa-miR-7-1-3p
- hsa-miR-7-2-3p
- hsa-miR-9-5p
- hsa-miR-92a-3p
- hsa-miR-92b-3p

microRNA set: positive regulation of tyrosinase activity (GO:0032773)
